Organism: Homo sapiens
Source: Harmonizome dataset CCLE Cell Line Proteomics
Set type: cell line
Association: gene-cell line associations by differential expression of genes across cell lines
Measurement: protein expression by mass spectrometry

Genes (340):
ACOT13, ELMOD2, TFEB, NPTXR, TAOK2, ACSS3, RILPL1, FAT2, GLB1L2, FBXO21, FMNL2, PPP4R3B, MLLT6, KRT3, EDEM3, MRPL4, IFT140, KIF14, IKBKG, PPM1F, SGPP1, USP40, ZNF516, HLA-A, RPUSD4,
CFL2, C19orf53, PET100, FKBP14, OTUD5, IGF2BP3, SUMO2, CPNE7, ZNF362, MED10, NSUN4, MTCH1, CHTF18, NR3C1, PPWD1, CCDC137, TCTN2, GOLGA4, ERMP1, ADAR, RASA2, LCP2, MME, ANKS1B, PPFIA2,
HPRT1, MORF4L2, ANAPC5, HERC1, DHX57, MAPK8, DACH1, MBTPS1, ENPP1, HSDL2, SKA2, KPNA2, FXR1, ANXA5, MYL6B, BIRC6, SREBF2, SSBP2, ATP11C, HS1BP3, ESAM, SEPTIN3, PELI2, CARD19, TRIO,
TOP2B, PCYT1A, CLASP2, MRPL44, FRK, TNRC18P2, GLIPR2, NSL1, PTCD3, C1orf226, SLIT1, GPS1, COMMD3-BMI1, FARP1, ACSL6, WASHC4, FKRP, HLA-DPA1, CEP97, HSPA8, EXOC6B, TAX1BP1, CGNL1, NEURL4, VPS72,
SLC27A3, VKORC1, ZNF277, IGFBP6, ST7, GOLIM4, BOD1, RPS17, ZEB1, NIBAN1, SLC1A3, AKR1B1, DIP2B, TOR3A, LRCH2, CD33, ITGBL1, KANSL3, DERA, PVR, PWP2, PARP2, MKRN2, ERLIN1, CRADD,
NUP35, KLHDC4, SEMA3B, SCNM1, MIOS, RMDN3, INO80E, NUP210, MAP7D3, LMNA, VPS52, STK3, ICAM1, PCGF2, RAB11FIP2, SOD1, HPS4, NPLOC4, HELZ, DHRS2, ZCCHC17, NHSL3, THSD4, SLC4A2, FCGRT,
S100A9, SERPINB4, LPP, NDUFAF5, INTS2, MTMR6, AMACR, TULP3, TIMM17A, CSTF2, AFDN, MAST4, RUNX2, CKAP5, CTTNBP2NL, HUWE1, CRYAB, GSTCD, LONP1, KDM4A, PPA1, RANBP2, MIB2, DNAJC2, NF2,
COPA, MAP3K4, SPOCK1, VCAM1, CBX5, SRRM2, ACSL4, CAAP1, SRSF10, CENPP, PLD3, SMC6, DGCR8, MED21, CHAF1B, NFS1, KIF3A, IMPACT, ISG15, WDR83, KIF1B, SERPINI1, ACYP2, CPE, CRKL,
DPP3, NACA, ANTKMT, PRPF19, CHD8, RANBP1, IK, CD320, HDAC2, RPRD1A, GOLGA7B, RETREG3, AGPAT4, PSRC1, VASP, GTSF1, HELLS, NSF, PLRG1, CNDP2, PAPOLA, ITGAV, CHUK, LDLRAP1, EIF2S2,
ECHDC3, HERC4, PLXNB1, RDH10, C5orf24, NUFIP2, RAB23, KLF12, CLCN3, USP24, OXSR1, SRSF6, SNAP47, SLC6A6, MYEF2, MRPS17, NAA50, CNPY3, RPS7, ZNF800, KIDINS220, USP42, EEF1E1, DSN1, NGLY1,
ATP5F1A, IFNAR1, NQO2, HERC2, ACIN1, EARS2, COG7, ANXA7, SLC8A1, EIPR1, AK2, SUV39H1, GNAI1, PKN1, RPL27A, TONSL, SRP68, UBN2, APOH, PDIA4, NIPSNAP1, COPG1, ATP6V1B2, HNRNPC, LPCAT1,
ABCA1, CLIP1, APOBR, TTC39B, PLCB3, IGBP1, PRKACB, SPAST, NAV2, RPL26, TRIM4, TROAP, ACTB, SUZ12, SPECC1, UMPS, TOR1B, RGPD5, RRP36, KYAT3, VPS33A, MKI67, ARAF, TRAM1, PYROXD2,
SLC23A2, COLGALT1, TMEM237, CLCN7, RABGEF1, NBAS, EEF2, MGAT1, ZFYVE1, AP1M1, EHD4, CWC22, FAM120A, ZNF280C, PYCR3, PSMD14, HBS1L, USE1, RASSF5, MRPL39, PBX1, AMPH, GLRX2, PDE4DIP, HMBOX1,
MAGEC2, HPSE, TIAL1, PGK1, NBEAL2, ACTR1A, WASL, RNF123, RPP30, SYT1, KCTD20, PPM1G, ZBTB21, AGPAT1, KIF20A

Gene list: CL34_LARGE_INTESTINE
Colon Adenocarcinoma cell line (Cancer Cell Line Encyclopedia)
Link: https://depmap.org/portal/cell_line/CL34_LARGE_INTESTINE
